Organism: Homo sapiens
Source: Harmonizome dataset HMDB Metabolites of Enzymes
Set type: metabolite
Association: protein-metabolite associations by manual literature curation
Measurement: association by literature curation

Genes (34):
MOGAT2, CPT2, MTTP, CD36, PNPLA4, APOE, APOA1, MGLL, DGAT1, P4HB, CEL, CPT1A, CES1, DGAT2, PNLIPRP1, CETP, SLC27A1, PNLIPRP2, APOA4, APOC3, PLB1, APOB, CPT1B, PNPLA3, LIPG,
LIPF, MOGAT1, PNLIP, LIPE, LIPA, APOA5, LPL, LIPC, MOGAT3

Gene set: TG(20:2n6/18:3(9Z,12Z,15Z)/22:5(4Z,7Z,10Z,13Z,16Z))
Link: http://www.hmdb.ca/metabolites/HMDB53568
